Gene list: BCAM
Species: Homo sapiens
Database: Enrichr library BioPlex 2017
Set type: proteins that physically interact with the named protein or belong to its complex
Resource: http://bioplex.hms.harvard.edu/

Genes (17):
- ATP11C (ATPase phospholipid transporting 11C (ATP11C blood group))
- ATP6V0A1 (ATPase H+ transporting V0 subunit a1)
- ATP6V0A2 (ATPase H+ transporting V0 subunit a2)
- BMAL1 (basic helix-loop-helix ARNT like 1)
- CD79A (CD79a molecule)
- CDH8 (cadherin 8)
- EPHA7 (EPH receptor A7)
- LAMA4 (laminin subunit alpha 4)
- LAMA5 (laminin subunit alpha 5)
- LAMB1 (laminin subunit beta 1)
- MTCH2 (mitochondrial carrier 2)
- PRCC (proline rich mitotic checkpoint control factor)
- ST8SIA4 (ST8 alpha-N-acetyl-neuraminide alpha-2,8-sialyltransferase 4)
- TMEM11 (transmembrane protein 11)
- TNPO2 (transportin 2)
- TNPO3 (transportin 3)
- ZSWIM2 (zinc finger SWIM-type containing 2)
